Organism: Homo sapiens
Source: Orphanet rare diseases and associated genes

Associated genes (1):
- SAR1B (secretion associated Ras related GTPase 1B): disease-causing germline mutation(s), PMID:21235735 PMID:18786134

Disease: Chylomicron retention disease
Chylomicron retention disease (CRD) is a type of familial hypocholesterolemia characterized by malnutrition, failure to thrive, growth failure, vitamin E deficiency and hepatic, neurologic and ophthalmologic complications.
Identifier: ORPHA:71
Parent terms: is a Hypobetalipoproteinemia; is a Intestinal disease due to fat malabsorption; is a Genetic intestinal disease due to fat malabsorption
